# lipid metabolic process

Organism: Danio rerio
Source: ZFIN single-gene phenotypes, by affected structure or process
Aspect: biological process

The chemical reactions and pathways involving lipids, compounds soluble in an organic solvent but not, or sparingly, in an aqueous solvent. Includes fatty acids; neutral fats, other fatty-acid esters, and soaps; long-chain (fatty) alcohols and waxes; sphingoids and other long-chain bases; glycolipids, phospholipids and sphingolipids; and carotenes, polyprenols, sterols, terpenes and other isoprenoids.

Genes whose perturbation gives this phenotype (8):
- cobll1a (cordon-bleu WH2 repeat protein like 1a): (increased process quality) cobll1a<hn17/hn17> (TU) ZDB-PUB-240503-14
- etfa (electron transfer flavoprotein subunit alpha): (disrupted) etfa<vu463/vu463> ZDB-PUB-130710-30
- lepb (leptin b): (process quality) lepb<ibl54/ibl54> (AB/TL) ZDB-PUB-210709-4
- lrpprc (leucine-rich pentatricopeptide repeat containing): (process quality) lrpprc<mn0235Gt/mn0235Gt> ZDB-PUB-221122-17
- noc3l (NOC3-like DNA replication regulator): (disrupted) noc3l<hi1019Tg/hi1019Tg> ZDB-PUB-090106-2; (disrupted) WT + MO1-noc3l ZDB-PUB-090106-2
- onecut1 (one cut homeobox 1): (process quality) WT + MO2-onecut1 ZDB-PUB-041004-5; (process quality) WT + MO1-onecut1 ZDB-PUB-041004-5
- soat2 (sterol O-acyltransferase 2): (disrupted) AB + MO1-soat2 ZDB-PUB-161211-2
- unm_ws21322tg: (process quality) unm_ws21322tg<ws21322Tg/ws21322Tg> ZDB-PUB-150404-2

Further genes annotated to more specific terms (26):
- cyp11a1.2 (cytochrome P450 family 11 subfamily A member 1, tandem duplicate 2)
- stra6 (signaling receptor and transporter of retinol STRA6)
- tp53 (tumor protein p53)
- cox7a1 (cytochrome c oxidase subunit 7A1)
- gba1 (glucosylceramidase beta 1)
- zic1 (zic family member 1 (odd-paired homolog, Drosophila))
- amfra (autocrine motility factor receptor a)
- cyp26b1 (cytochrome P450 family 26 subfamily B member 1)
- fdx1b (ferredoxin 1b)
- elovl6 (ELOVL fatty acid elongase 6)
- mtm1 (myotubularin 1)
- cyp21a2 (cytochrome P450 family 21 subfamily A member 2)
- ddit3 (DNA damage inducible transcript 3)
- ptena (phosphatase and tensin homolog A)
- utp4 (UTP4 small subunit processome component)
- fdx1 (ferredoxin 1)
- cpt1aa (carnitine palmitoyltransferase 1Aa (liver))
- ptenb (phosphatase and tensin homolog B)
- st3gal5 (ST3 beta-galactoside alpha-2,3-sialyltransferase 5)
- srebf1 (sterol regulatory element binding transcription factor 1)
- abcd1 (ATP binding cassette subfamily D member 1)
- slc16a6a (solute carrier family 16 member 6a)
- nr3c1 (nuclear receptor subfamily 3, group C, member 1 (glucocorticoid receptor))
- glo1 (glyoxalase 1)
- insrb (insulin receptor b)
- cyp11c1 (cytochrome P450, family 11, subfamily C, polypeptide 1)

Identifier: GO:0006629
Synonyms: lipid metabolism
Parent terms: is a primary metabolic process
Child terms with annotated genes: fatty acid metabolic process (9); neutral lipid metabolic process (1); phospholipid metabolic process (3); sphingolipid metabolic process (2); isoprenoid metabolic process (4); steroid metabolic process (6); lipid biosynthetic process (10); lipid catabolic process (5); lipid modification (5); glycerolipid metabolic process (3); liposaccharide metabolic process (1)
